Relations of Homo sapiens NAA38 in curated interaction databases, through Pathway Commons

NAA38 interacts with ACSF2 (BioGRID) [PMID 33961781]; AFDN (BioGRID) [PMID 26344197]; ANKRD40 (BioGRID) [PMID 33961781]; API5 (BioGRID) [PMID 26344197]; ASCC1 (IntAct) [PMID 25416956]; ATN1 (IntAct) [PMID 32814053]; CDK5RAP1 (BioGRID) [PMID 33961781]; CPS1 (BioGRID) [PMID 33961781]; CYP24A1 (BioGRID) [PMID 33961781]; EIF2D (BioGRID) [PMID 26344197]; EIF3H (BioGRID) [PMID 33961781]; HNF4A (BIND) [PMID 14988562]; HS1BP3 (BioGRID) [PMID 26344197]; IARS2 (BioGRID) [PMID 33961781]; KLC2 (BioGRID) [PMID 26344197]; KLK6 (IntAct) [PMID 32814053]; LARS2 (BioGRID) [PMID 33961781]; LRPPRC (BioGRID) [PMID 26344197]; LSM2 (BioGRID) [PMID 26344197]; LSM3 (BioGRID) [PMID 26344197]; LSM4 (BioGRID) [PMID 26344197]; LSM5 (BioGRID) [PMID 26344197]; LSM6 (BioGRID) [PMID 26344197]; LSM7 (BioGRID) [PMID 26344197]; MCCC1 (BioGRID) [PMID 33961781].
NAA38 interacts with N4BP2L2 (IntAct/BioGRID) [PMID 25416956]; NAA30 (IntAct/BioGRID) [PMID 19398576, 33961781]; NAA35 (IntAct/BioGRID) [PMID 19398576, 33961781]; PCCA (BioGRID) [PMID 33961781]; PDE9A (IntAct/BioGRID) [PMID 25416956]; PPOX (BioGRID) [PMID 33961781]; PRNP (IntAct/BioGRID) [PMID 29791485]; PRORP (BioGRID) [PMID 33961781]; PRR20A (BioGRID) [PMID 25416956]; PRR20B (BioGRID) [PMID 25416956]; PRR20C (IntAct/BioGRID) [PMID 25416956]; PRR20D (BioGRID) [PMID 25416956]; PRR20E (BioGRID) [PMID 25416956]; RPL26 (IntAct) [PMID 19398576]; RSAD1 (BioGRID) [PMID 33961781]; SARDH (BioGRID) [PMID 33961781]; SOX2 (IntAct) [PMID 23667531]; TARS2 (BioGRID) [PMID 33961781]; TMLHE (BioGRID) [PMID 33961781]; TOP3A (BioGRID) [PMID 33961781].
NAA38 is in a complex with NAA30 (IntAct) [PMID 14681455, 19398576, 36638802]; NAA35 (IntAct) [PMID 14681455, 19398576, 36638802].